Organism: Homo sapiens
Source: Human Phenotype Ontology gene annotations

Genes with this phenotype in their diseases (2):
- LMNA (lamin A/C): Autosomal semi-dominant severe lipodystrophic laminopathy (ORPHA:280365, frequent)
- PLEC (plectin): Plectin-related limb-girdle muscular dystrophy R17 (ORPHA:254361, occasional)

Phenotype: Proximal upper limb muscle hypertrophy
Identifier: HP:0040266
Parent terms: is a Upper limb muscle hypertrophy
